Organism: Homo sapiens
Source: miEAA, miRPathDB GO Molecular function mature

microRNAs (118):
hsa-miR-29b-3p, hsa-miR-302a-5p, hsa-miR-17-5p, hsa-miR-6778-5p, hsa-miR-4799-5p, hsa-miR-128-3p, hsa-miR-4791, hsa-let-7c-5p, hsa-miR-33a-5p, hsa-miR-196b-5p, hsa-miR-146a-5p, hsa-miR-133b, hsa-miR-6886-3p, hsa-miR-141-3p, hsa-miR-130a-3p, hsa-miR-7154-3p, hsa-miR-106a-5p, hsa-miR-130b-3p, hsa-miR-4525, hsa-miR-4519, hsa-miR-9-5p, hsa-miR-33b-5p, hsa-miR-424-5p, hsa-miR-519a-3p, hsa-miR-200b-3p,
hsa-miR-519b-3p, hsa-miR-1246, hsa-miR-206, hsa-miR-490-5p, hsa-miR-34c-5p, hsa-miR-125b-5p, hsa-miR-1-5p, hsa-miR-203a-3p, hsa-miR-21-5p, hsa-miR-5787, hsa-miR-6765-5p, hsa-miR-19a-3p, hsa-miR-1233-5p, hsa-miR-7157-5p, hsa-miR-190a-3p, hsa-miR-125a-5p, hsa-miR-195-5p, hsa-miR-103a-3p, hsa-miR-3201, hsa-miR-96-5p, hsa-miR-429, hsa-miR-1277-5p, hsa-miR-139-5p, hsa-miR-519c-3p, hsa-miR-92a-3p,
hsa-miR-376c-3p, hsa-miR-181b-5p, hsa-miR-138-5p, hsa-miR-140-5p, hsa-miR-451a, hsa-miR-3927-5p, hsa-miR-153-5p, hsa-miR-3191-5p, hsa-miR-515-3p, hsa-miR-205-5p, hsa-miR-135a-5p, hsa-miR-548e-3p, hsa-miR-15b-5p, hsa-miR-198, hsa-miR-200c-3p, hsa-miR-199a-5p, hsa-miR-4505, hsa-miR-582-5p, hsa-miR-218-5p, hsa-miR-34a-5p, hsa-miR-145-5p, hsa-miR-5010-5p, hsa-miR-518c-3p, hsa-miR-24-3p, hsa-miR-148a-3p,
hsa-miR-152-3p, hsa-miR-518b, hsa-miR-107, hsa-miR-214-3p, hsa-miR-155-5p, hsa-miR-221-3p, hsa-miR-185-5p, hsa-miR-16-5p, hsa-miR-93-5p, hsa-miR-193b-3p, hsa-miR-182-5p, hsa-miR-583, hsa-miR-15a-5p, hsa-miR-93-3p, hsa-miR-8063, hsa-miR-1296-3p, hsa-miR-518a-3p, hsa-miR-892b, hsa-miR-22-3p, hsa-miR-196b-3p, hsa-miR-518d-3p, hsa-miR-26a-5p, hsa-miR-101-3p, hsa-miR-126-3p, hsa-miR-518f-3p,
hsa-miR-5000-5p, hsa-miR-19b-3p, hsa-miR-503-5p, hsa-miR-29a-3p, hsa-miR-425-5p, hsa-miR-144-3p, hsa-miR-27a-3p, hsa-miR-6838-5p, hsa-miR-744-5p, hsa-miR-26b-5p, hsa-miR-497-5p, hsa-miR-378a-3p, hsa-miR-100-5p, hsa-miR-4310, hsa-miR-181a-5p, hsa-miR-200a-3p, hsa-let-7a-5p, hsa-miR-199a-3p

microRNA set: phosphotransferase activity alcohol group as acceptor
